KAT7 (lysine acetyltransferase 7)
Homo sapiens, ChEA3 tissue library, osteoblast

Content: genes co-expressed with the factor in samples of this tissue

Co-expressed genes (300):
CDKAL1, PTBP2, ZSWIM1, LRRTM2, USP3, CTD-2017C7.3, ARHGAP15, HMGB1P23, CIAO2AP1, CDH5, AP3B2, RP11-384L8.2, NIP7P3, RP11-320P11.1, RP11-467I20.4, ZBTB3, ADAM32, XRN2, PCCA, GPR137C, LGR6, SLC1A6, SPATA6L, ASPA, CTD-2381F24.1,
PPEF2, MEGF11, ZNF451, DIP2C-AS1, RP11-386I23.1, LHFPL5, EIF4B, POU5F2, NXNL2, CD6, DYNAP, ZNF557, PLCG2, EFCAB12, H3C10, SERPINA10, CTB-159G17.4, ANKRD30BL, H1-5, H2AC14, RP11-193I22.2, ZNF442, EIF2S3, H1-4, H2BC15,
RP11-9J18.1, NRSN1, DELEC1, PLLP, AC005086.3, ZNF385C, PHF3, SPATA12, RP11-226E21.4, H2AC17, RP1-102G20.4, AFG2A, RP1-27C22.1, RIMBP3C, RP11-98J23.1, SLC25A47P1, RP11-170N16.2, PCDHGB8P, H4C3, GOLGA2P5, DIPK2B, RP11-162A12.3, MKRN5P, EML6, RP1-34B20.21,
ZNF415P1, ERVW-1, AC007327.6, CCDC169, RAB37, ELOBP4, NOTCH2NLA, LINGO3, STON2, HSBP1P1, CTD-2008O4.1, RP11-277I20.2, H4C4, RP4-777G9.1, ELOA3P, H2AC21, RP11-3K24.3, HLA-Z, H2BC3, RP11-410C4.2, MCM9, H4C5, RP11-1J11.1, NFU1P2, SNAI3,
TRAPPC2P2, ERVFRD-1, H3C3, OMG, CFAP69, MTRNR2L10, RP11-420B22.2, DNAH7, PHB1P2, CHCHD4P5, H4C6, EVI2A, RP11-5N19.3, ZNF460, H4C16, ACSM3, TRAPPC3L, RPS3AP42, AP000857.2, KCNJ13, TAS2R9, MTRNR2L13, B4GALNT2, OR3D1P, RPS26P5,
H2BC13, AC083875.2, EIF4E2P1, MTRNR2L1, CEP295NL, TTLL5, AC004945.1, TIGD1, MTCO1P19, H2AC12, VNN3P, SPECC1, RP11-81B10.2, MAPK9, CD38, H2AC4, SPATA17, MDM2, POU5F1P5, AL358113.1, H4C2, SFT2D2, RP11-201O14.1, RP11-21M7.2, RP11-2J18.1,
NDUFB9P1, RTL1, TMEM14EP, PARD3, FBXO15, H2AC19, AC093084.1, MTRNR2L8, RPL36AP48, ANKRD20A19P, H2BC10, EIF1AD, MRPS21P7, ALDH6A1, PRMT7, RSU1P3, H2AC20, RP11-749H20.3, H2BC7, ANKRD36BP2, RP11-666A8.11, RP11-272L13.4, SNRPGP18, USH2A, AC016549.1,
ICA1L, SHOC1, OFD1P17, PRR13P1, TAS2R30, RP11-673D15.7, RYKP1, AP000769.1, FCRL5, RP11-475E11.2, RP11-453N18.1, TNPO1P1, NOL9, RP11-613M10.8, FMO3, GPR22, PSAPL1, RP11-144O23.22, ILF2P1, RP11-176H8.1, CTB-20D2.1, RP11-1264N5.1, SUMO2P8, ZNF141, SMU1,
MOCS3, KRT18P61, RP11-393I2.2, PCDHGA8, H2AC16, IPO8P1, MTRNR2L12, RPS16P5, RP13-461N9.2, RP11-631M6.3, ZNF124, RP11-974F13.5, MARK2P8, FAM133CP, DNM1P51, RP11-8L18.3, RBM15, HLA-DPB2, AC096921.2, BMS1P22, NEK4, LARP4P, ACSM5, NPAT, HSPBAP1,
APLF, FAM227B, RP11-157K17.5, SLC60A2, LECT2, SMG1P3, POMK, APOBEC4, RP11-15J10.8, H2AC7, H3C11, MPV17L, RP11-430H12.2, TRAJ5, AP5S1, RPL17P17, SMG1P1, RP11-19G24.2, KRT18P31, KATNBL1P2, H3C15, H3C14, CCL16, ANAPC10P1, RP11-124L9.2,
ZNF490, RP11-397P13.6, FAM204CP, H4C11, RP5-916O11.3, RP11-767L7.2, AC074375.1, RP11-182I10.2, H2AC15, IL7, CCDC7, PCNAP1, H2AC11, DAOA, TNRC6B, UHRF2P1, MS4A6A, RP11-486G15.1, RPS2P44, EYS, ZNRF2, RP3-453I5.2, GTF2IP7, H2AC13, H1-2,
RP11-272L13.2, MRPL37P1, PLEKHA5, BMS1P7, RP11-532F6.2, AC003989.4, ERBIN, RP11-768G7.1, RP11-455G16.1, OTUD4P1, AC004076.9, KCNV1, RP11-252A24.2, RP11-16E23.4, KIAA0825, DUTP7, RP11-482L11.1, CSMD3, B3GAT1, RP11-180I4.1, CTC-527H23.1, RNF169, RP11-795J1.2, SNX2P2, KRT18P12
